Kinase: SIK1 (salt inducible kinase 1)
Species: Homo sapiens
Database: KEA3, PhosD.All library
Content: substrates predicted by PhosD

Predicted substrates (158):
ASAP3, GRB10, CYTH3, INPPL1, IRS1, TRIM39, FYN, TRIM21, SOS2, KCNIP2, FYB1, CRKL, CASS4, SHB, GRAP2, ASAP2, GAB2, PTPN6, DNM2, SH2B2, TP53BP2, SPTA1, GRB2, NOTCH1, LCK,
SRC, SORBS3, TRAF6, MAP3K11, TNS4, FER, ITK, ITSN1, CD2AP, CBLC, SH3GL2, KCNIP1, CRTC2, DOCK3, VASP, PACSIN3, PTPN11, NCK2, TRPV1, SHC1, CSK, IRS2, PIK3R3, CRK, ZAP70,
ARHGEF11, FNBP1, SIK2, SHANK3, PXN, LRRK2, PIK3R2, PLCG1, MYO1E, LASP1, ASAP1, NCK1, UBASH3A, NEDD9, MICAL1, SLA2, FRS2, SPTAN1, BCAR1, TNK2, ARHGEF7, BCR, PIK3R1, ENAH, AIRE,
SNX18, OSTF1, ACTN1, CTTN, BLNK, TYK2, FES, DBNL, TRIP6, STAT5A, RIN3, STAT5B, ACTN2, KCNIP3, PDPK1, DOK4, SHANK2, GAB1, CAPN1, ABL2, SH3BP2, WAS, SH3GL3, VAV1, ABI1,
SPTBN1, SORBS2, BTK, NEBL, STAP2, TRAF4, CBL, IRS4, LCP2, SH3KBP1, BLK, RPH3AL, KMT2B, SOS1, EFS, PRICKLE3, VAV3, DOCK1, EPS15, JAK1, ROCK1, AKT1, DAB1, UBASH3B, WASL,
ARHGAP32, SIK1, SYK, VAV2, SLA, FGR, INPP5D, NCKIPSD, NOTCH3, BMX, KCNIP4, JAK2, LYN, TRIM8, CBLB, LATS1, COP1, YES1, CYTH2, SORBS1, REPS1, ITSN2, PTPN4, ABL1, GRB14,
TES, HCK, SOCS1, JAK3, DTX1, EPB41L3, BIN1, RAG1
